Organism: Mus musculus
Source: Gene Ontology annotations
Aspect: biological process
Evidence codes: IMP mutant phenotype

Genes annotated directly (1):
- Epb41 (erythrocyte membrane protein band 4.1): involved in, IMP PMID:23460639

Further genes annotated to more specific terms (18):
- Cldn2 (claudin 2)
- Enpp7 (ectonucleotide pyrophosphatase/phosphodiesterase 7)
- Apoa1 (apolipoprotein A-I)
- Cyp8b1 (cytochrome P450, family 8, subfamily b, polypeptide 1)
- Hamp2 (hepcidin antimicrobial peptide 2)
- Soat2 (sterol O-acyltransferase 2)
- Lpcat3 (lysophosphatidylcholine acyltransferase 3)
- Cldn15 (claudin 15)
- Isx (intestine specific homeobox)
- Abcg8 (ATP binding cassette subfamily G member 8)
- Apoa4 (apolipoprotein A-IV)
- Abcg2 (ATP binding cassette subfamily G member 2 (Junior blood group))
- Abcg5 (ATP binding cassette subfamily G member 5)
- Hamp (hepcidin antimicrobial peptide)
- Lep (leptin)
- Dgat1 (diacylglycerol O-acyltransferase 1)
- Apoa2 (apolipoprotein A-II)
- Prap1 (proline-rich acidic protein 1)

GO term: regulation of intestinal absorption
Any process that modulates the frequency, rate or extent of intestinal absorption.
Identifier: GO:1904478
Parent terms: is a regulation of digestive system process
Regulates: regulates intestinal absorption
Child terms with annotated genes: regulation of intestinal D-glucose absorption (2); negative regulation of intestinal absorption (6); positive regulation of intestinal absorption (5); regulation of intestinal lipid absorption (14)
